GO term: MICOS complex
Species: Caenorhabditis elegans
Database: Gene Ontology annotations
Description: Mitochondrial inner membrane complex involved in maintenance of crista junctions, inner membrane architecture, and formation of contact sites to the outer membrane. In Saccharomyces cerevisiae the complex has six subunits: MIC10, MIC12, MIC19, MIC26, MIC27, and MIC60.
Identifier: GO:0061617
Synonyms: Fcj1 complex; MINOS complex; mitochondrial contact site and cristae organizing system; MitOS complex
Parent terms: is a inner mitochondrial membrane protein complex
Aspect: cellular component
Evidence codes: IBA biological aspect of ancestor; IEA electronic annotation

Genes annotated directly (6):
- chch-3 (MICOS complex subunit MIC19): part of, IBA
- F54A3.5 (MICOS complex subunit Mic10): part of, IEA
- immt-1 (MICOS complex subunit MIC60-1): part of, IBA
- immt-2 (MICOS complex subunit MIC60-2): part of, IBA
- moma-1 (MICOS complex subunit MIC27): part of, IEA; IBA
- W04C9.2 (MICOS complex subunit MIC13): part of, IBA; IEA
